# GO0048387 negative regulation of retinoic acid receptor signaling pathway

Organism: Homo sapiens
Source: miEAA, miRWalk GO mature

microRNAs (27):
hsa-let-7a-5p, hsa-let-7e-5p, hsa-miR-1-3p, hsa-miR-101-3p, hsa-miR-103a-3p, hsa-miR-122-5p, hsa-miR-124-3p, hsa-miR-132-3p, hsa-miR-138-5p, hsa-miR-149-5p, hsa-miR-16-5p, hsa-miR-193b-3p, hsa-miR-199a-5p, hsa-miR-21-5p, hsa-miR-214-3p, hsa-miR-217-5p, hsa-miR-25-3p, hsa-miR-26a-5p, hsa-miR-30d-5p, hsa-miR-320a-3p, hsa-miR-331-3p, hsa-miR-335-5p, hsa-miR-423-3p, hsa-miR-484, hsa-miR-92b-3p,
hsa-miR-93-5p, hsa-miR-98-5p
